Organism: Homo sapiens
Source: DIANA-TarBase v9 (part 2 of 3)

Targets supported by HITS-CLIP, continued:
ENSG00000258677, ERBB4, ZBTB43, AMER1, NUP98, TNPO3, ZNF566, ADAT1, DNAH9, CHURC1-FNTB, DDX19A, ITGB5, FASTKD3, SOBP, NTRK3, MYO7A, USO1, PROSER1, SOWAHC, ENSG00000283765, CNNM2, GABBR1, SENP1, INTS5, SEC11A,
ENSG00000289685, NUP107, TBC1D19, ACER2, ERG28, RSRC2, COL25A1, SOX6, MITF, NAB1, TUT7, ZCCHC17, CREG2, EML4, IBTK, PRKCA, SLITRK3, DESI2, ATP6V1E1, BDP1, ABAT, NFX1, NME1-NME2, UGGT2, HMGN3,
SPAG16, SLC19A2, DPH5, CSTF3, CNKSR2, SLIT1, ECT2, FAM185A, RAP1GDS1, CIAO1, RNF103-CHMP3, CCT3, PLN, LZTFL1, PTPRZ1, RAD54L2, RPL5, CCAR1, CRIM1, PNPT1, EPB41L5, DGLUCY, DDX52, APCDD1, ASRGL1,
CCNL2, H3C10, NEDD8, TRIM8, ZFAND1, AMPH, SUMF2, SLK, ZDHHC8, ZCCHC12, KDM5A, LRP11, NUP50, TMEM214, PGM5, SAC3D1, WDR36, ADO, ZDHHC7, RNF146, UVRAG, RNF216, PCDHGC3, NCOA4, AMY2B,
RNF217, FGF1, KPNA3, DNAJC21, PCSK1, COMMD10, PPME1, ZNF449, ADCY1, PON2, PRTN3, ENSG00000267110, UBE2Z, PPP4R1, ZNF671, COPB2, TSPAN18, TMPO, PIGB, ENSG00000270149, ZNF681, TBC1D17, SNAPIN, KLHL9, CTNND1,
MINDY3, UBQLN2, ALG9, TRPM7, TTLL11, SLC10A7, SRGAP3, GIGYF1, DCPH1, OSBPL11, VPS28, STAC2, UBE2B, C1orf216, TRAPPC11, DPP6, DMXL1, SNN, JADE2, CEP63, RASSF1, NR2F1, TM4SF18, KNTC1, DGKB,
VPS16, MINAR1, PRKAR2A, TTC17, GABARAPL2, ZC2HC1A, AMACR, ZNF557, SKIC2, PTPRQ, MDGA1, ENSG00000280893, PFKM, WWC1, MMAA, PYGO1, CD24, SEPSECS, ATP1A2, NONO, ZC3H7B, UTP25, CCDC6, PCDH19, TOX2,
SHTN1, ADSS2, CIAO2B, IFT22, WWOX, RPEL1, BHLHE41, ENPP2, SLC30A6, RTN1, USP10, PRKCI, GFOD1, GPR37, APOH, ENSG00000285982, SETD6, CYBRD1, RTL8B, GDA, ENSG00000285953, CDCA2, KLHL26, KPNA5, RETREG1,
RNF157, KIF3C, CSK, PLTP, TMEM87A, INHBB, PPM1E, IGSF11, CAPN2, CUL4B, WDSUB1, OSER1, HES1, CDKAL1, PDE5A, PREB, PTGR3, MPLKIP, FAM171B, ENSG00000271741, FREM2, SLC2A10, C22orf39, SLC2A1, FLVCR1,
ZFAND3, NUMB, AXIN2, GRM3, ESRRG, EIF4H, CMKLR2, CDK5RAP2, ADGRE2, MICOS10-NBL1, FUNDC2, SYNGR2, TMEM178A, CEP57L1, RARS1, SCRN3, AKTIP, ENSG00000259171, SP8, ADGRG2, DLD, CHMP4B, MPPE1, DISP1, P4HB,
RPS6KC1, ZNF440, RSPRY1, C1QTNF1, KRT222, AMOTL2, GLG1, COPA, SETD3, ZNF774, TTL, ARHGAP26, CTNNB1, ENY2, RAB35, KIAA0040, ENSG00000286235, HUS1, WDR26, ENSG00000286231, ME3, ENSG00000258653, SFT2D1, UBA6, CAMK2N2,
SIK3, ISYNA1, SLC25A14, TUBG1, DOCK5, BICRA, NNT, ZNF8, ENSG00000289694, H2AC17, TRIM45, SKA2, MAML3, KCNK10, THAP12, NINL, SNTA1, VEZT, ILK, EPAS1, ARHGAP18, LPIN2, CPNE7, IL33, KLF12,
RPL13A, RALA, SRGAP1, PDHB, PPP1R3B, THRB, ARPC5, SOX11, BTG2, PCGF3, NCOR1, FMN2, MAP3K5, PGP, PHLDA3, MON2, IL1RAPL1, SORT1, NUDT4B, OGFRL1, DPT, CARNMT1, MYCL, TPP2, RORC,
FBXO3, ITGA1, CAVIN2, CPAP, WDFY3, LRRC41, LMBR1L, CACNA1H, NXN, LRP1, PAN2, RAD21, PRMT3, CSMD2, C2orf15, GPR146, DDX31, ZNF821, CACNB2, RBM14, HSPA4L, B3GALNT2, ENSG00000258466, DLST, SUPT6H,
NFS1, FBXL19, BACH2, GTF3C1, RPS10, DENND4C, SEMA4F, IRX2, LDB1, SLC2A11, NAP1L3, TMF1, SEH1L, ZNF207, WIPF3, DYRK2, UQCRC1, ADAMTS9, ENSG00000258539, DOCK3, NEMP1, OGFOD1, SHCBP1, ANAPC7, RHBDL3,
GNB5, ZBED6, GK5, SLC12A5, PEX11B, PHF20L1, SCN4B, MRPS27, BRAF, SYNPR, STX16-NPEPL1, TOM1L1, CCSER2, LEPR, COL4A5, ATP2B4, PDS5A, LYSET, PPIL6, SRSF10, MARVELD3, MMUT, SEZ6, TACC2, FBXO42,
DNAJA1, CYFIP2, SPRY2, EXOC6B, JUP, DAGLB, GMDS, EFNA5, METTL8, MCM3, FOXN3, UBR1, UTP20, RPSA, RECQL, HSDL2, FAM135B, PDS5B, PLS3, NOL11, GAD1, LHX4, REV3L, PIGBOS1, HYLS1,
TXNDC5, CKB, ATF1, RNF149, ST6GALNAC5, HIP1, KCND3, TBC1D9, CDH1, ZNF512, DCLK2, MAGED4B, ISCU, INTS8, CENPB, PIGN, ATP8A1, ANKMY2, EEF1E1-BLOC1S5, EIF5A2, NFIL3, NCEH1, TMEM245, DDAH1, VPS37A,
HBS1L, IL18BP, SPPL2B, ACO2, MRPL15, TJAP1, ABI2, SCML2, CLVS2, CFAP20, SLC5A1, PHETA2, VPS39, OSMR, MAP3K3, CHRNA2, GPM6B, ANKRD9, ENSG00000257390, HOXC11, CFH, SCML1, SAMHD1, CXCL12, TLCD5,
PHAX, ZNF778, LRP4, DIP2C, DNAH14, NRAS, TNFSF9, ARMC10

Targets supported by HITS-CLIP, Luciferase Reporter Assay, PAR-CLIP (4):
PTEN ZBTB4 SMAD4 TGFBR2

Targets supported by HITS-CLIP, Luciferase Reporter Assay, Western Blot (1):
TP63

Targets supported by HITS-CLIP, PAR-CLIP (1979):
MTLN, KIAA1191, TGFB1I1, ATP1B3, ZDHHC23, TBC1D10B, PTPRJ, SLC7A1, RYBP, ELOVL6, KMT2C, MFF, C6orf62, CIP2A, UBL3, TBC1D30, RNF2, TNFRSF10B, TSR1, TMUB1, CAPRIN1, MYB, AKT2, LONRF1, MDM4,
EIF4G2, ARID3A, SLC8A1, TMEM109, WBP1, PABPN1, WARS2, MZT1, PSMD1, ANGEL2, FMNL2, HSPH1, BSN, CANX, ALS2, TRIM65, FOXP1, SFMBT2, SLC38A1, FERMT2, KPNB1, FHIP2A, E2F3, DDB1, SERINC1,
CRY1, FHIP1A, TMEM127, UBE2A, PBK, ARHGAP32, HTT, KPNA6, SNUPN, HIBCH, WSB2, SIX4, ZNF532, ARFGEF3, VHL, KCTD20, ACBD3, RASD1, MOB3A, MED12, FAR1, NBEAL2, TPRG1L, OSBP2, PDE4D,
RBX1, CRYBG3, MARVELD1, STT3A, PPP6C, ATPAF1, NCLN, PYURF, LMNB1, SC5D, TIA1, GABRA4, REEP4, HCFC2, SPRY4, SEC16A, SUPT16H, ARHGAP12, PIGS, ZNF451, PSMA3, LRRC61, LATS2, SVIL, CDK17,
UBXN7, PPP1R10, JADE3, EFCAB14, S100A16, MBNL2, SH3BP4, TAOK1, FSD1L, TSC22D3, UBE2D3, NAA50, SLC25A32, TRIM28, PPP2R1A, HIF1A, NACC2, ATP6V1C1, UBE2G1, NELL2, NPAS2, ZNF134, WIPF2, SPTBN1, DDX3Y,
FAM78A, TP53INP1, PCMTD1, RRAGD, XRN1, DDOST, POGZ, LLGL2, ARHGEF7, SCAF11, HEG1, LAPTM4A, PPTC7, RASA1, GAB1, YWHAB, SLIRP, GAREM1, RNF144A, ZMYM4, UMPS, SCARB2, TSR2, CREBL2, COPS4,
PDIK1L, ACVR2B, MAP3K1, SLC7A11, TULP4, SUPT4H1, ARL2BP, SELENON, PPP6R3, SSH2, NT5E, TWF1, PLEKHA2, PTGFRN, C2CD2L, NUDT3, BPNT2, LIN7B, RPRD1A, RCOR1, CACYBP, KCNQ5, SLC35A3, EPM2AIP1, FBXO10,
ENSG00000258674, MARS2, SOCS5, POMT2, OXA1L, BMPR2, FUBP3, MAZ, RACGAP1, SLC12A2, HECTD4, LRRC8B, MUC20, VIM, GIGYF2, CDC42, NUP85, MON1B, MED15, DPY19L1, MED23, USP32, RPAP1, RAP2C, CUL3,
TBC1D23, HM13, RPF2, CASZ1, SPIRE1, RIN2, BTG1, CREBRF, RAN, ZDHHC20, CEPT1, BAMBI, LMLN, ZFC3H1, SLC10A3, DBN1, CPNE3, HCCS, HBP1, EEF2, ZYX, RSL1D1, SAT1, GRAMD1A, BTAF1,
CAND1, FCHSD2, PITPNM3, MIGA1, CDC37L1, PKD2, GBP3, KAT5, KBTBD11, DLC1, CACUL1, ZNF503, GNE, ZNFX1, ARPP19, HSPA1B, SPTLC1, DDR1, LATS1, BRI3BP, ATP2B1, IFFO2, FSTL5, KIF5A, FKTN,
ATP11A, TMED7, JAGN1, LRRC58, UBR2, CHST15, STRBP, FAM199X, EIF4E2, SPART, AFF4, PCYOX1, USP3, SPTSSB, GTF2F1, LAMB2, SOCS4, POLR1C, USP34, NIBAN1, SAMD10, PIP4P2, EFL1, CNPY3, DNM2,
MID1IP1, FBXW7, DYRK1A, AGFG1, NR6A1, UGCG, ITGB8, KMT2A, FBXO30, TRMT5, PCLO, SPOPL, ATP13A1, CRTC2, ZHX2, TIMP2, HSPA13, ADAM22, PUM2, SEC11C, ACSL4, RBM33, ZNF827, OSBP, SMURF2,
DCAF7, PPP1R9B, TNRC6B, USP6, FBXW11, THUMPD3, ABL2, BCL2, BRWD3, VASH2, AGL, XPNPEP3, PPP1R12B, MAPKBP1, CPEB3, UBE2K, KIF23, CHD1, MAPK8, AP1G1, EPHB4, FKBP4, MED8, TMEM33, UEVLD,
TARS1, LARP4B, PEX5L, GNPNAT1, HK2, DICER1, RDH10, CHD9, DCUN1D4, DAAM1, CDK12, MEX3D, PTPRF, PPP1CB, TUBB4A, ZFP92, USP9X, VEGFA, KIAA0232, DEF8, HNRNPH2, E2F8, TMED4, RUNDC1, CNOT8,
ING2, PBX3, PTPRD, EPRS1, MOB4, VTI1B, CYB561, ZNF441, BLTP2, PTOV1, ACVR1C, SNX2, ADIPOR2, DENND4B, AGO3, BCLAF1, WDR11, C6orf47, RMND5A, MTX3, REEP1, IMMT, FASTKD5, DUT, HIPK3,
MAFB, TM2D2, LDAH, CDC73, LCLAT1, EP300, PTGS2, UQCRB, NRBP1, LOC128125822, ZNF567, ATAD2B, VCPKMT, DNAJC11, IPO9, RIOK3, VEZF1, MAPKAPK5, CYB5B, ZC3H12C, LNPEP, PARVA, PLEKHA3, MAN1B1, ZNF384,
PRDM10, MED17, TMEM170B, DPP9, SEC24D, STON2, SEPTIN7, PLEKHF2, SBF2, ZFHX3, NFAT5, SOAT1, GLRA3, RAB5B, ARL6IP1, ZDHHC17, PRICKLE1, MAPRE3, TMED10, PRKACB, SP3, FDFT1, TET2, PTPN14, RFWD3,
TBC1D22A, DEPDC1, PTER, TRAF7, SP1, ZCCHC14, GABPB1, VANGL1, DAPK1, CCT4, BECN1, ITGB4, XPO7, MED16, FAM222B, BICD2, DDX60, RNF10, CNTFR, H3-3B, HIC2, TMX1, CHD2, MANBAL, FZD3,
SMG1, ZBTB41, RPN1, ARPC2, WDTC1, ZBTB7B, SIKE1, MGAT5, DPF2, ARID4B, SETD5, PAPOLA, CNOT3, EIF3CL, SOX4, PSMD11, RGCC, IPO7, NOVA1, SLC39A6, JKAMP, RASSF5, HCFC1, G0S2, RANBP9,
SNX16, FAM110C, GMIP, KLF10, MTMR12, ZBTB44, ARHGAP42, MYCBP2, DISP2, ARL8B, DAD1, ERMP1, RPRD2, RNF19A, MAT2A, CBX5, BCL7A, STARD13, ZC3H7A, ARL1, MORF4L2, ABHD13, CNN3, SMIM13, KARS1,
ZNF609, DCPS, RB1CC1, GAN, KPNA1, PRAG1, HMGB2, PHTF2, DEXI, DDX17, PLK2, NFIX, BLTP1, SLF2, RTF2, TCTN1, PFKFB3, ITGAV, ANO6, TARDBP, RAPGEF2, CNST, INO80, CHMP3, SF3B2,
LTB4R, FAM135A, C21orf91, TCF3, ZMYM2, EPC1, UBN2, ATP6V0A1, DCP2, SRSF8, PCDH18, SYBU, TENT5B, RBSN, ATP11C, S1PR3, SSH1, UBE2R2, ZBTB20, TAB2, BYSL, CSF1, RBM28, SLC4A2, CRKL,
STXBP1, ZNF766, ELMOD2, SLC71A1, CAPZA1, TOP2A, FN1, BNIP2, SLU7, CIC, PEX26, GDE1, EZR, YIPF4, DHDDS, FAM219B, DNAJC22, BROX, AGO1, LY75, ICMT, PAN3, CYRIB, SSBP1, MTMR1,
KDELR1, CDK5R1, WDR35, MED28, TAF5L, TMEM201, CSTB, TAGLN2, FKBP1A, RHOA, UPF2, RC3H1, HABP4, EDN1, TBCD, SECISBP2L, LUZP1, MRPL42, GIT2, ZFAND5, SLC25A44, FMNL3, FOXK2, GTF2A1, FMR1,
RAP1B, CEP350, TRIM23, KIF20A, AHCTF1, GUCY1B1, LMTK2, FRG1, DST, COBL, SASH1, TOB2, ADNP, APH1A, GLIS2, ATMIN, ADCY9, CDC42EP4, ATP6V0B, SREBF2, PAICS, PTPN23, CEP55, GPBP1, SLC4A7,
NFKB1, HIPK2, ZNF654, SIPA1L1, DDX6, AP3D1, ZNF148, SPTY2D1, NETO2, TBL1X, KMT2D, ALDH5A1, TRIM33, YWHAG, MEF2C, PNRC1, WDR83OS, SPOCK1, MIEF1, SLC12A7, ZNF865, AMMECR1L, ARL5B, HOOK3, PHLDA1,
ADAM10, BMP2K, ARK2C, CRY2, NUP188, GNS, ACAT1, RICTOR, C11orf24, CERS6, ACBD5, CERS5, RNF145, RSBN1L, IL17RD, GSK3B, APP, SPIN4, MIDEAS, RELCH, NAT10, PSMB6, KLHL20, CCNB1, CENPI,
USP22, GLCE, ZNF292, DBT, LDLRAD4, UBR4, USP14, MRGBP, CABIN1, USP28, ZBTB5, FIGNL1, ATXN7L3B, TMEM131, LYSMD3, TRIP10, RCN2, GFM1, ZNF121, RIT1, TUBGCP4, GOPC, PLSCR4, CD46, MYADM,
HDAC4, SKA3, CCDC88A, KLHL28, EPS15L1, PHF10, ZCCHC2, FYN, NR1D2, SEC63, GNAI1, KRR1, ONECUT2, ILF3, LARP4, AP3B1, CAD, DERL2, ASCC2, CDK1, BCL2L11, LBR, ROCK2, OGA, KCNQ2,
RRP1B, TRMT1L, KCTD13, LMBRD1, TFB1M, ABCD3, CALM1, LIPT1, OBI1, CPEB4, MAML1, LRP12, GNA12, NME1, GXYLT1, TACC1, FZD7, DNAJC16, EHD1, TSC1, MRPS33, SPTSSA, MB21D2, SRRM2, SERP1,
FRY, ARHGEF5, ZNF678, DCLRE1B, LIFR, DHX40, MR1, EZH1, PPP3CB, SGTB, HNRNPL, ENTPD4, WASHC4, NAP1L1, ILRUN, SLC44A2, TRPS1, GTPBP10, ATG101, CDK2, ANKFY1, TMEM184C, ABCA1, UBE4A, MFAP1,
CDC23, PSME3, YIPF1, GRK3, KLF4, EIF4E3, EPC2, PXDN, C2CD5, NAA15, TGOLN2, GLCCI1, PIK3CB, SOX9, RLIM, MCM7, HNRNPLL, RTCA, MRTFB, SMARCA2, ID4, MAL2, DHX9, CDS1, API5,
SLC25A37, SCAP, EGLN1, SLC49A4, TLN1, UBR5, MLXIP, COPS3, SRPRA, KBTBD7, LRP6, MGAT4B, JAK1, PEG10, CPOX, TRAP1, ELAC2, ABHD2, LCOR, MIER1, BTG3, SNTB2, KLHL12, B4GALNT1, DHX30,
C19orf12, NIBAN2, RAB1B, ZEB2, DCAKD, EIF2S2, CNIH1, CDK19, BTBD7, BRWD1, TMEM179B, TAX1BP1, ACSL1, CNOT9, STK26, SPATA2, GNG12, KIF13A, TGFB2, KANSL1, LNX2, STRN4, GOLGA4, MLEC, MFGE8,
DUSP19, NDUFV1, MRPS35, GPCPD1, FRMD6, USPL1, TRIM71, NUCKS1, TRIM37, WNK1, NOB1, GSTCD, ATG9A, OTUD1, DPYSL2, SPEN, CASP2, CDIN1, DYNC1LI2, DPP8, CDC14A, RAB8B, STX12, ATP1B1, SEL1L,
DMXL2, ESR1, SERPINB9, PHAF1, RO60, FZD4, ZFYVE9, SLAIN1, MRPL19, RDX, XPO4, ASB13, CELSR2, SALL1, BTF3L4, PCNX4, ZNF484, ARHGAP35, PRP4K, PIAS4, CNOT6L, DYNLL2, WDR73, ZXDC, NDUFS1,
DUSP4, AGO4, GMFB, ANXA11, SLC38A2, NCOA1, AKAP8, LRP8, HADHB, MAP3K9, DGKH, PRKCE, SFT2D2, GOLPH3, NARS1, ANKRD28, ARHGAP1, MBOAT7, ZNF469, DEGS1, PHF23, SCAMP4, MAP4, ITPKB, APAF1,
CCNDBP1, ST3GAL6, MBOAT2, ATP2C1, HP1BP3, EDEM1, NSD2, FRMD4A, NUP160, EPS15, DLG1, TIMM23, BNIP3, AAGAB, PPP3CA, SEC22A, SIRT1, UBR3, KDM4A, RBBP6, WDR45B, FJX1, CDCA7, SUCO, ETNK1,
AKIRIN2, ITGA6, BUD23, FBXO41, WDR1, RETREG3, TP53INP2, NOP9, CKAP5, POLR2B, ASXL1, STYX, LMO4, SALL4, FAM13B, NYAP1, ARF1, POMK, MYG1, DCP1A, GLO1, SNX19, FNDC3B, ATF7IP, EFR3A,
RAD54L, NPTN, VARS1, C2orf68, JADE1, UBE2N, SLC38A7, RNF11, MRPL10, WASF2, GPATCH8, INO80D, LDHB, MAPK8IP1, KAT6A, CHUK, MBD2, PTPN1, EGFR, NSD1, CPEB2, ACP2, KIAA0319L, ARHGAP5, DHCR24,
RHOBTB2, CBY1, ADI1, KANSL1L, WAC, SH3BGRL2, NIN, DAG1, RHOT1, MMGT1, SURF4, ASAP2, LAMA5, UTRN, INSIG2, CCT5, DYNC1H1, NPAT, FBXO45, PHF19, SLC39A1, ELMO1, ATP6V0D1, RBM23, RNF44,
MED13, MCMBP, SHOC2, CDC5L, CLIP4, TXLNG, KBTBD2, BAG6, HMGA2, SMARCD2, MTCL2, MAX, SMC4, ERO1A, HNRNPF, NOL4L, ALG3, PRKACA, POLR1B, DSEL, AP2B1, USF3, TANC2, CDK8, SLF1,
NELFB, NEK9, ARF4, UBE2W, HNRNPUL1, WRN, MSANTD4, PCGF5, PTK2, CIT, COX20, SEC24B, NDC1, VIRMA, ADARB1, TEAD1, MAP4K5, FRYL, RAB5A, APEX1, FEM1B, ZBTB37, MAP3K2, ITSN2, STK36,
RAB11FIP2, TSKU, CHMP1B, AKAP11, HEATR5B, GTF3C4, ALDH9A1, SOCS6, ARPC1A, RBM48, SF3B3, JARID2, GET4, KBTBD8, CTBP1, WDR20, PLXNA1, SOCS7, SYNCRIP, SYT1, HPS5, SALL2, PPP6R2, CAMTA2, ACTR8,
ANKRD13C, GRSF1, SLC44A1, MIA3, CEP120, TUBB4B, CZIB, ATXN1, RAB5C, CHERP, AARS1, CNOT1, RPL11, G3BP1, MARCHF1, PGAP1, SYT4, BTBD6, TSPYL2, SETD2, STK3, TGFBRAP1, IRF2BP2, C8orf76, RPP14,
NFIA, DNMT1, ABL1, DIP2A, GOT2, PREX1, CNR1, MARK3, SDHC, HOXA5, LETM1, SEC23A, CA12, MEST, RAB3GAP1, SYNGAP1, BIRC6, NPEPL1, SRSF2, ERO1B, ZBTB1, NBL1, ME2, XPO5, NHSL3,
PRKAA1, AGAP1, TAPT1, CCDC137, ZMIZ2, ORC1, NSD3, RASL11B, BICD1, DHX15, YTHDF1, GMEB2, LRPPRC, ABHD4, CCDC71L, PATL1, ZNF791, HEATR1, ARIH1, SAE1, ZCCHC4, PIK3R4, TNPO1, BAHCC1, HECA,
CARM1, CSDE1, POLR1F, MCC, PYGO2, RAB30, ANKRD44, HTATSF1, PXK, ADAM9, TTI1, PAK1, CHCHD3, ITPR1, PTBP3, PAFAH1B3, ZBTB11, CDS2, ITSN1, ELL2, ANKLE2, ANO10, SRCAP, STC2, G3BP2,
TRAM2, BCAT1, GNL3L, BHLHE40, ZNF142, SRSF7, ESYT1, PTPN4, NAA25, MDM2, FOSL1, CAB39, EIF1AX, ZNF264, ATRN, PPP2R5E, GTF3C3, STIM2, NUP155, ANKIB1, CPSF6, ALPK3, QSOX1, OXR1, USP8,
PHGDH, DCTPP1, EIF2B1, NUP153, TNRC18, H4C8, PPARG, OTUB1, MOCS3, PEX2, FLNA, RALGAPB, TES, CUL5, TBCEL, ENDOD1, PSME4, PLAGL2, ADIPOR1, EPDR1, CADM2, SLC5A3, SON, ATP5F1A, LOC114841035,
CDC25A, PDGFRA, IFT88, QTMAN, HFE, KIAA1671, LY6K, SHANK2, TGFBR1, PHF12, XPO6, ZNF182, PIK3CA, U2SURP, RP2, RNF103, USP37, PHF6, MIER2, BTBD10, ABRAXAS2, MRPL28, ETV5, APBB2, SEL1L3,
RERE, RBBP5, CRAMP1, DEDD, MSMO1, LZIC, SLAIN2, SCO1, TRUB2, OTUD7B, FLNB, FANCA, ZFTA, SUMO1, PPP6R1, QKI, TAF4B, PRNP, PDZD8, SUN1, SAMD8, SEC61A1, DDX5, ARF3, ZFP36L2,
ARL4A, MKRN1, PPIG, ALG13, LPGAT1, MAPRE1, TBL2, ATP6V0E1, PHIP, KAT6B, PJA2, BTBD3, SACK1D, LMNB2, DENND11, UBE2V2, HERC4, CSGALNACT1, NUP62, NOC3L, YTHDC1, ELK4, ZNF385D, PEBP1, DAB2,
MACROH2A1, LASP1, ENAH, YIPF5, ARMCX2, LMBR1, G6PC3, MTF1, SNRNP48, LAMP2, CLSTN3, SKI, ZZEF1, ST8SIA4, SF1, DOT1L, CDC42SE2, ITGAE, TTF2, JMY, ZFHX4, WDR77, UGT8, HGH1, DOP1A,
DCUN1D1, ANKRD50, PRSS8, CCNG1, POC1B-GALNT4, DIAPH1, STAMBP, RNPEPL1, NFATC2IP, NFIC, INSIG1, MBNL3, PDXK, DNAJC28, CCND1, DSTYK, DOCK6, KDM5B, CPD, NUFIP2, TBC1D13, GATC, ZCCHC24, GANAB, TRIO,
NRP1, RC3H2, CREBBP, NMT1, LRRC8D, CDC42BPA, SAMTOR, PPP4R3B, NAA60, KHNYN, MED13L, ARRDC3, SDHA, SNX6, KLHL36, SLC35E1, SACM1L, PSAP, ATF2, ASIC1, CTSB, DNAJB9, FYCO1, IFRD2, USP31,
ACOX1, ESRP2, ERBIN, TXNIP, SMC3, PALM2AKAP2, RPTOR, IL1RAP, PUDP, PPP1R9A, RALGPS2, ATG14, CELSR1, ERLIN1, SPTAN1, CNOT4, SRPRB, RNF139, TBL1XR1, EIF4A2, PLPP5, UBE2L3, HADHA, DLG5, MANEA,
RUFY2, BRD4, PPM1A, EMP2, ENSG00000198211, ZNF414, ANGEL1, ADNP2, ARHGEF17, HMBOX1, CHD5, UBTF, WARS1, ACTR1B, PDE8B, AGPAT3, IKZF4, CBX3, ATM, GEMIN4, PRKDC, RHNO1, AZI2, NEUROG2, SATB1,
ARCN1, PURB, CREB1, ATR, TMEM168, TIMELESS, SNX17, PSMB4, CHD4, DCAF10, ERC1, LDLRAD3, BCL2L2, SDC2, RCHY1, SH3PXD2A, USP42, TMT1A, IL6ST, MAVS, PAFAH1B2, ARID4A, PLAA, SYNE1, NME6,
BPTF, NPC1, SCD, STAT3, MARCHF5, TMOD3, CELF1, CDC37, CCT6A, FAM120A, TMEM54, TSPAN14, FDPS, PIGA, ATP2A2, SPINDOC, DDI2, PPP4R2, FRZB, FOSL2, VKORC1L1, TESK2, TAOK3, ZNF367, CD44,
FBXL20, IPPK, BCL9L, NCAPD2, IMPDH1, AIMP1, IER3IP1, TLE3, PAPOLG, FANCL, SNRNP27, DFFA, NIM1K, EIF5B, FBN1, MARCHF3, TBPL1, ARL4C, PKIA, SMAD5, EXOC1, PEAK1, TRAK1, NAV1, ATP1A1,
ZNF711, BIRC5, GMNN, PRUNE2, UBAP2, HNRNPA1, CDV3, HIPK1, STK4, IGF1R, SLC1A5, ZSCAN25, MPV17L2, RUSC1, ERF, PXN, MPRIP, PHC3, ZNF202, RFC1, ACACA, TRAPPC10, SEC24C, ATL2, SPG11,
NAA30, EPHA4, DENND4A, FBXL4, RBM12B, GFPT1, CEP57, STXBP5L, MARK2, FASN, SMARCAD1, DCAF8, NIPAL3, PLOD2, LACTB, DLGAP1, SCYL3, DNTTIP2, SYDE2, SGMS1, FNBP4, ZDHHC3, SBNO1, EMSY, ATG2A,
LPP, ZNF12, CKAP2, PSEN1, TCF25, PTK7, PCDHB4, DOCK10, RBM25, SLC25A23, VPS50, TLE1, FLNC, DDX42, KCMF1, SMARCA5, EVI5, CCND3, INPP5K, POU2F1, B4GALT1, PYGL, KDM3B, PANK3, PPM1G,
PGGT1B, WAPL, STEAP3, PIKFYVE, CAMSAP2, PARP4, ATXN1L, MIGA2, CTDNEP1, TEAD2, PHLPP2, CMYA5, CNIH4, WEE1, CALU, ATG2B, CPA4, SYNE2, ROR1, CLPB, NCOA2, ENPP5, GPR3, EIF4EBP2, BUB3,
SMCR8, EIF3L, KTN1, SESN3, DUSP7, VLDLR, BAZ2A, TNKS2, NF1, ASNS, FANCF, ZFYVE16, BCKDK, PSMG2, RNF180, ABHD17B, HNRNPR, MYL12B, GBF1, CCDC126, ARK2N, EEA1, HNRNPA0, TMEM50B, ABCE1,
FAM91A1, ZNF652, RPS6KA4, RDH11, RMND5B, BCAS2, TCF7L2, PITPNM1, WASL, COPB1, MKI67, TSHZ2, STIMATE, RAB3GAP2, STK38, AP3M1, CNOT7, MYO5B, TCF7L1, NOTCH2, LNPK, ISG20L2, BCORL1, CD2BP2, TASOR2,
CDC16, SLC11A2, SESTD1, FAM114A1, MAPK6, PEA15, ZHX1, CNTNAP1, HYCC2, EIF2AK1, LRRTM4, EIF2B4, ABI1, KCTD10, SKIDA1, DIDO1, SREK1, SLC41A1, PANK1, MGAT4A, STXBP5, ABCG1, F11R, MORF4L1, TEX2,
C5orf24, LARS1, TMEM9B, IGF2R, UNKL, HSPA9, ITPRIPL2, CD69, PGM3, MYO10, RRM2, NCOA3, TTN, HELZ, DGKE, EIF3F, OSBPL8, CSNK1G1, ZNHIT6, NADK, NCAPG, ALYREF, ACTR10, PYGB, SAMD1,
ZNF460, CYRIA, TIMM50, UPF1, LRP10, PCNP, TAF4, CLU, E2F7, IPMK, PHF13, TUBB, MAPK8IP3, GPR107, VPS13C, ANKHD1-EIF4EBP3, PGAP4, CSRNP3, ANKRD29, FNTB, NRBF2, MED14, TRERF1, ZNF805, FBXL5,
HACD3, HIVEP2, EWSR1, TRIM24, SENP5, UBN1, C7orf25, DPAGT1, LTBP1, TTYH3, FAT1, UBE3A, CLTC, STRN3, COX5A, XRCC5, KBTBD6, MYO9B, MAPK1, ACHE, GTF2H1, RRP9, NRXN3, GIPC1, DR1,
MET, VPS35, UBQLN1, PAQR4, ABCC4, TRIM3, EHHADH, ZFP91, FANCM, ATP6V1B2, TOMM70, MIER3, FAM53B, RAC1, ASPM, MXI1, ULK2, TPP1, JTB, ENPP4, IRF2BPL, LDLR, M6PR, BRAP, NDUFA7,
AURKB, NDUFV2, UHMK1, MPHOSPH8, DCBLD2, UFSP2, CPNE2, ATP11B, MAST2, SLC45A4, MTF2, AXL, DCTN1, GPRC5A, TOB1, JUNB, ZNF594, FNDC3A, RAB7A, PES1, AMOTL1, SNX5, ANKRD17, TMEM167A, CHIC1,
PDZD11, NRIP1, PELI1, RABGAP1, POLE, CLOCK, ARHGAP27, WDR47, ABHD8, RREB1, RALYL, MAN2A1, ANTXR2, FAF2, RNF213, PEDS1-UBE2V1, GNPTAB, RBM26, CDC50A, TMEM178B, LGALS1, PPP4R3A, MAPK9, RUBCN, USP46,
TAF2, KLHL2, BEX3, ASPH, MAT2B, USP15, NDST1, SNX13, DERL1, DYM, MFSD6, GGA1, ATXN3, CAPZB, SDE2, HSPG2, TNKS, UBE2I, COPS2, ZC3HAV1L, AFF1, ENSG00000254692, RBM47, GDF15, PICALM,
TRRAP, KDM2A, PLEC, MACIR, ZBTB7A, DAXX, ENSG00000282988, SOCS3, TKT, MINDY2, PSMD10, SEC23B, BDH1, SLC7A5, FBXW2, TRIM26, DNAJC14, BRD2, ERP44, ASCC3, SH3RF1, USP38, MTHFD2, YIF1A, STAU1,
PMPCB, CCNT1, HUWE1, CBFA2T2, P3H4, PDGFB, CCDC142, MAPK1IP1L, TRAPPC4, IFNAR1, MGA, GTF2E1, SLC16A7, DDX10, PIEZO1, OCRL, URB1, TMEM117, NR2C2, CENPP, ACVR1, TCP1, ARHGEF12, PRPS1, TSC22D2,
HNRNPDL, RSF1, BBX, ZMIZ1, IRF9, ZBTB33, MYH10, DCAF6, PDIA3, ATRX, UBE2H, MAP1B, AKT1, POGK, CPNE1, ABCF2, PCNA, RTN4RL1, PSMA2, RBM18, FZD5, SFXN1, DMPK, PLCE1, FHIP2B,
CLCN3, SNX30, RORB, UQCR11, TBP, ANKRD12, SEC31A, ATXN7L1, CAPN7, COX5B, MSL2, CHML, DCTN4, BCL2L13, TXNRD1, SRPK2, HIVEP1, CENPF, GRB10, GHITM, PCNX1, VWA1, ZFYVE26, BRPF3, RRM2B,
ZNF644, NABP1, MICU1, ARHGAP29

microRNA: hsa-miR-130b-3p
